# fan-shaped body layer

Organism: Drosophila melanogaster
Source: Alliance of Genome Resources curated wild-type expression

Horizontal, laminar subdivision of the fan-shaped body that results from the stratification of large field neurons. There are 8 layers that run parallel to each other increasing in width dorsally to form a fan shape (Ito et al., 2014). There is additionally a 'cap' (layer 9) that sits dorsal to layer 8 and is narrower than the other layers (Wolff et al., 2015).

Genes expressed here (5):
- CG32066 (uncharacterized protein): (adult stage, in situ reporter)
- CtsF (Cathepsin F): (adult stage, in situ reporter)
- hth (homothorax): (adult stage, in situ reporter)
- Swip-1 (Swiprosin-1): (adult stage, in situ reporter)
- Sytbeta (Synaptotagmin beta): (adult stage, in situ reporter)

Further genes annotated to more specific terms (5):
- gce (germ cell-expressed bHLH-PAS)
- lncRNA:let7C (let-7 Complex)
- mir-let7 (let-7)
- NPF (neuropeptide F)
- Slob (Slowpoke binding protein)

Identifier: FBbt:00040035
Synonyms: layer of fan-shaped body
Parent terms: is a synaptic neuropil layer; part of fan-shaped body
Child terms with annotated genes: fan-shaped body layer 1 (1); fan-shaped body layer 2 (1); fan-shaped body layer 3 (1); fan-shaped body layer 4 (1); fan-shaped body layer 5 (1); fan-shaped body layer 6 (1); fan-shaped body layer 7 (1); fan-shaped body layer 8 (5)
